Organism: Homo sapiens
Source: Enrichr library DisGeNET
Set type: genes associated with a disease
Resource: https://www.disgenet.org

Genes (31):
- SDC1 (syndecan 1)
- EDNRA (endothelin receptor type A)
- LAMC2 (laminin subunit gamma 2)
- ACE (angiotensin I converting enzyme)
- MYBPH (myosin binding protein H)
- IL4 (interleukin 4)
- IL6 (interleukin 6)
- CD38 (CD38 molecule)
- SPATA2 (spermatogenesis associated 2)
- PDCD1 (programmed cell death 1)
- IL10 (interleukin 10)
- IL18 (interleukin 18)
- TLR3 (toll like receptor 3)
- CSF2 (colony stimulating factor 2)
- IL12RB1 (interleukin 12 receptor subunit beta 1)
- IL2 (interleukin 2)
- SNCA (synuclein alpha)
- TIMP1 (TIMP metallopeptidase inhibitor 1)
- TNF (tumor necrosis factor)
- CD46 (CD46 molecule)
- AGTR1 (angiotensin II receptor type 1)
- GNLY (granulysin)
- IFNG (interferon gamma)
- MX1 (MX dynamin like GTPase 1)
- IRF1 (interferon regulatory factor 1)
- MYOM2 (myomesin 2)
- IL12B (interleukin 12B)
- MMP9 (matrix metallopeptidase 9)
- PYCR1 (pyrroline-5-carboxylate reductase 1)
- EDN1 (endothelin 1)
- LBR (lamin B receptor)

Gene set: Subacute Sclerosing Panencephalitis
